Organism: Homo sapiens
Source: miEAA, MNDR precursor

microRNAs (525):
hsa-let-7a-1, hsa-let-7a-2, hsa-let-7a-3, hsa-let-7b, hsa-let-7c, hsa-let-7d, hsa-let-7e, hsa-let-7f-1, hsa-let-7f-2, hsa-let-7g, hsa-let-7i, hsa-mir-1-1, hsa-mir-1-2, hsa-mir-100, hsa-mir-101-1, hsa-mir-101-2, hsa-mir-103a-1, hsa-mir-103a-2, hsa-mir-103b-1, hsa-mir-103b-2, hsa-mir-105-1, hsa-mir-105-2, hsa-mir-106a, hsa-mir-106b, hsa-mir-107,
hsa-mir-10a, hsa-mir-10b, hsa-mir-1179, hsa-mir-1181, hsa-mir-1183, hsa-mir-1202, hsa-mir-1207, hsa-mir-122, hsa-mir-1224, hsa-mir-1227, hsa-mir-1228, hsa-mir-1229, hsa-mir-1231, hsa-mir-1233-1, hsa-mir-1233-2, hsa-mir-1234, hsa-mir-124-1, hsa-mir-124-2, hsa-mir-124-3, hsa-mir-1245a, hsa-mir-1245b, hsa-mir-1246, hsa-mir-1249, hsa-mir-1256, hsa-mir-1258,
hsa-mir-125a, hsa-mir-125b-1, hsa-mir-125b-2, hsa-mir-126, hsa-mir-1260a, hsa-mir-1266, hsa-mir-127, hsa-mir-1271, hsa-mir-1273c, hsa-mir-1275, hsa-mir-128-1, hsa-mir-128-2, hsa-mir-1285-1, hsa-mir-1285-2, hsa-mir-1286, hsa-mir-129-1, hsa-mir-129-2, hsa-mir-1290, hsa-mir-1293, hsa-mir-1296, hsa-mir-1297, hsa-mir-1299, hsa-mir-1301, hsa-mir-1302-1, hsa-mir-1302-2,
hsa-mir-1302-3, hsa-mir-1302-4, hsa-mir-1302-5, hsa-mir-1302-6, hsa-mir-1302-7, hsa-mir-1302-8, hsa-mir-1303, hsa-mir-1305, hsa-mir-130a, hsa-mir-130b, hsa-mir-132, hsa-mir-1322, hsa-mir-1323, hsa-mir-133a-1, hsa-mir-133a-2, hsa-mir-133b, hsa-mir-134, hsa-mir-135a-1, hsa-mir-135a-2, hsa-mir-135b, hsa-mir-136, hsa-mir-138-1, hsa-mir-138-2, hsa-mir-139, hsa-mir-140,
hsa-mir-141, hsa-mir-142, hsa-mir-143, hsa-mir-144, hsa-mir-145, hsa-mir-1469, hsa-mir-146a, hsa-mir-146b, hsa-mir-1471, hsa-mir-147a, hsa-mir-147b, hsa-mir-148a, hsa-mir-148b, hsa-mir-149, hsa-mir-150, hsa-mir-151a, hsa-mir-151b, hsa-mir-152, hsa-mir-153-1, hsa-mir-153-2, hsa-mir-154, hsa-mir-155, hsa-mir-15a, hsa-mir-15b, hsa-mir-16-1,
hsa-mir-16-2, hsa-mir-17, hsa-mir-181a-1, hsa-mir-181a-2, hsa-mir-181b-1, hsa-mir-181b-2, hsa-mir-181c, hsa-mir-181d, hsa-mir-182, hsa-mir-1827, hsa-mir-183, hsa-mir-185, hsa-mir-186, hsa-mir-187, hsa-mir-188, hsa-mir-18a, hsa-mir-18b, hsa-mir-1909, hsa-mir-190a, hsa-mir-190b, hsa-mir-191, hsa-mir-1915, hsa-mir-192, hsa-mir-193a, hsa-mir-193b,
hsa-mir-194-1, hsa-mir-194-2, hsa-mir-195, hsa-mir-196a-1, hsa-mir-196a-2, hsa-mir-196b, hsa-mir-197, hsa-mir-198, hsa-mir-199a-1, hsa-mir-199a-2, hsa-mir-199b, hsa-mir-19a, hsa-mir-19b-1, hsa-mir-19b-2, hsa-mir-200a, hsa-mir-200b, hsa-mir-200c, hsa-mir-202, hsa-mir-204, hsa-mir-205, hsa-mir-208a, hsa-mir-208b, hsa-mir-20a, hsa-mir-20b, hsa-mir-21,
hsa-mir-210, hsa-mir-211, hsa-mir-2110, hsa-mir-212, hsa-mir-214, hsa-mir-215, hsa-mir-216a, hsa-mir-216b, hsa-mir-217, hsa-mir-218-1, hsa-mir-218-2, hsa-mir-22, hsa-mir-221, hsa-mir-222, hsa-mir-223, hsa-mir-224, hsa-mir-2355, hsa-mir-23a, hsa-mir-23b, hsa-mir-24-1, hsa-mir-24-2, hsa-mir-25, hsa-mir-26a-1, hsa-mir-26a-2, hsa-mir-26b,
hsa-mir-27a, hsa-mir-27b, hsa-mir-28, hsa-mir-2861, hsa-mir-296, hsa-mir-297, hsa-mir-298, hsa-mir-299, hsa-mir-29a, hsa-mir-29b-1, hsa-mir-29b-2, hsa-mir-29c, hsa-mir-300, hsa-mir-301a, hsa-mir-301b, hsa-mir-302a, hsa-mir-302b, hsa-mir-302c, hsa-mir-302d, hsa-mir-302e, hsa-mir-302f, hsa-mir-30a, hsa-mir-30b, hsa-mir-30c-1, hsa-mir-30c-2,
hsa-mir-30d, hsa-mir-30e, hsa-mir-31, hsa-mir-3130-1, hsa-mir-3130-2, hsa-mir-3148, hsa-mir-3151, hsa-mir-3163, hsa-mir-3179-1, hsa-mir-3179-2, hsa-mir-3179-3, hsa-mir-3186, hsa-mir-3196, hsa-mir-32, hsa-mir-320a, hsa-mir-320b-1, hsa-mir-320b-2, hsa-mir-320c-1, hsa-mir-320c-2, hsa-mir-320d-1, hsa-mir-320d-2, hsa-mir-320e, hsa-mir-323a, hsa-mir-323b, hsa-mir-324,
hsa-mir-325, hsa-mir-326, hsa-mir-328, hsa-mir-329-1, hsa-mir-329-2, hsa-mir-330, hsa-mir-331, hsa-mir-335, hsa-mir-337, hsa-mir-338, hsa-mir-339, hsa-mir-33a, hsa-mir-33b, hsa-mir-340, hsa-mir-342, hsa-mir-345, hsa-mir-346, hsa-mir-34a, hsa-mir-34b, hsa-mir-34c, hsa-mir-361, hsa-mir-362, hsa-mir-363, hsa-mir-365a, hsa-mir-365b,
hsa-mir-367, hsa-mir-369, hsa-mir-370, hsa-mir-371a, hsa-mir-372, hsa-mir-373, hsa-mir-374a, hsa-mir-374b, hsa-mir-375, hsa-mir-376a-1, hsa-mir-376a-2, hsa-mir-376b, hsa-mir-376c, hsa-mir-377, hsa-mir-378a, hsa-mir-378b, hsa-mir-378c, hsa-mir-378d-1, hsa-mir-378d-2, hsa-mir-378e, hsa-mir-378f, hsa-mir-378g, hsa-mir-378h, hsa-mir-378i, hsa-mir-379,
hsa-mir-381, hsa-mir-382, hsa-mir-383, hsa-mir-384, hsa-mir-3940, hsa-mir-409, hsa-mir-410, hsa-mir-411, hsa-mir-421, hsa-mir-422a, hsa-mir-423, hsa-mir-424, hsa-mir-425, hsa-mir-4257, hsa-mir-4306, hsa-mir-431, hsa-mir-432, hsa-mir-433, hsa-mir-448, hsa-mir-449a, hsa-mir-449b, hsa-mir-449c, hsa-mir-450a-1, hsa-mir-450a-2, hsa-mir-450b,
hsa-mir-451a, hsa-mir-451b, hsa-mir-452, hsa-mir-454, hsa-mir-455, hsa-mir-483, hsa-mir-484, hsa-mir-485, hsa-mir-487a, hsa-mir-487b, hsa-mir-488, hsa-mir-489, hsa-mir-490, hsa-mir-491, hsa-mir-492, hsa-mir-493, hsa-mir-494, hsa-mir-495, hsa-mir-497, hsa-mir-498, hsa-mir-499a, hsa-mir-499b, hsa-mir-500a, hsa-mir-500b, hsa-mir-501,
hsa-mir-502, hsa-mir-503, hsa-mir-504, hsa-mir-505, hsa-mir-506, hsa-mir-507, hsa-mir-508, hsa-mir-509-1, hsa-mir-509-2, hsa-mir-509-3, hsa-mir-510, hsa-mir-512-1, hsa-mir-512-2, hsa-mir-513a-1, hsa-mir-513a-2, hsa-mir-513b, hsa-mir-513c, hsa-mir-514a-1, hsa-mir-514a-2, hsa-mir-514a-3, hsa-mir-515-1, hsa-mir-515-2, hsa-mir-516a-1, hsa-mir-516a-2, hsa-mir-516b-1,
hsa-mir-516b-2, hsa-mir-517a, hsa-mir-517c, hsa-mir-518a-1, hsa-mir-518a-2, hsa-mir-518b, hsa-mir-518c, hsa-mir-518e, hsa-mir-518f, hsa-mir-519a-1, hsa-mir-519a-2, hsa-mir-519b, hsa-mir-519c, hsa-mir-519d, hsa-mir-519e, hsa-mir-520a, hsa-mir-520b, hsa-mir-520c, hsa-mir-520d, hsa-mir-520e, hsa-mir-520f, hsa-mir-520g, hsa-mir-520h, hsa-mir-521-1, hsa-mir-521-2,
hsa-mir-522, hsa-mir-523, hsa-mir-524, hsa-mir-525, hsa-mir-526a-1, hsa-mir-526a-2, hsa-mir-526b, hsa-mir-527, hsa-mir-532, hsa-mir-539, hsa-mir-542, hsa-mir-544a, hsa-mir-544b, hsa-mir-548a-1, hsa-mir-548a-2, hsa-mir-548a-3, hsa-mir-548b, hsa-mir-548c, hsa-mir-548d-1, hsa-mir-548d-2, hsa-mir-550a-1, hsa-mir-550a-2, hsa-mir-550a-3, hsa-mir-550b-1, hsa-mir-550b-2,
hsa-mir-551a, hsa-mir-552, hsa-mir-557, hsa-mir-561, hsa-mir-564, hsa-mir-567, hsa-mir-569, hsa-mir-570, hsa-mir-571, hsa-mir-572, hsa-mir-574, hsa-mir-575, hsa-mir-577, hsa-mir-583, hsa-mir-584, hsa-mir-590, hsa-mir-591, hsa-mir-592, hsa-mir-593, hsa-mir-595, hsa-mir-596, hsa-mir-598, hsa-mir-599, hsa-mir-601, hsa-mir-602,
hsa-mir-603, hsa-mir-605, hsa-mir-608, hsa-mir-610, hsa-mir-612, hsa-mir-614, hsa-mir-615, hsa-mir-616, hsa-mir-617, hsa-mir-621, hsa-mir-622, hsa-mir-624, hsa-mir-625, hsa-mir-628, hsa-mir-629, hsa-mir-630, hsa-mir-632, hsa-mir-633, hsa-mir-636, hsa-mir-637, hsa-mir-638, hsa-mir-640, hsa-mir-642a, hsa-mir-642b, hsa-mir-646,
hsa-mir-647, hsa-mir-648, hsa-mir-650, hsa-mir-652, hsa-mir-655, hsa-mir-657, hsa-mir-658, hsa-mir-659, hsa-mir-660, hsa-mir-661, hsa-mir-663a, hsa-mir-663b, hsa-mir-668, hsa-mir-671, hsa-mir-675, hsa-mir-7-1, hsa-mir-7-2, hsa-mir-7-3, hsa-mir-708, hsa-mir-711, hsa-mir-718, hsa-mir-744, hsa-mir-758, hsa-mir-760, hsa-mir-765,
hsa-mir-766, hsa-mir-767, hsa-mir-873, hsa-mir-874, hsa-mir-885, hsa-mir-9-1, hsa-mir-9-2, hsa-mir-9-3, hsa-mir-922, hsa-mir-92a-1, hsa-mir-92a-2, hsa-mir-92b, hsa-mir-93, hsa-mir-933, hsa-mir-938, hsa-mir-941-1, hsa-mir-941-3, hsa-mir-941-4, hsa-mir-942, hsa-mir-944, hsa-mir-95, hsa-mir-96, hsa-mir-98, hsa-mir-99a, hsa-mir-99b

microRNA set: Gilles de la tourette syndrome
